ATR (ATR checkpoint kinase)
Homo sapiens, KEA3, mentha library

Content: binding partners from mentha

Interacting proteins (116):
AATF, ABL1, AIRE, ALDH3A2, AP1B1, AP3B1, ARHGEF1, ARRB1, ATM, ATR, ATRIP, BLM, BRCA1, BRCA2, BSG, CA14, CCNB2, CD274, CDC5L, CDC6, CDK9, CDKN2A, CDKN2C, CEACAM21, CEP164,
CHD4, CHEK1, CHEK2, CINP, CLK2, CLSPN, CLTC, CREB1, DCAF1, DCLRE1C, DTL, E2F1, E4F1, EGFR, EP300, ETV1, FAAP24, FAM133B, FANCA, FANCD2, FANCI, GYPA, GYPB, H2AX, HDAC1,
HDAC2, HELQ, HSP90AA1, HSPA4, HTR6, HUS1, IKBKG, LIG4, LYPD3, MCM2, MCM7, MCPH1, MRE11, MSH2, MSH6, MTA1, MTA2, MTMR4, NBN, NCOA2, NCR3LG1, NOSIP, NT5E, OPRM1, PA2G4,
PABPN1, PDGFRB, PIK3CA, PMS1, POLD1, POLN, POU5F1, PPP2R3A, PVR, RAD1, RAD17, RAD9A, RASSF1, RHEB, RPA1, RPA2, RPA3, SCARA3, SCN2B, SCN3B, SMC1A, SNIP1, SNW1, SOCS1, TELO2,
TIMELESS, TNFRSF1A, TNFSF8, TOPBP1, TP53, TTI1, UPF1, USP20, VASN, VSIG1, VSIG2, WRN, XPA, XPC, XRCC5, YBX3
